Signature: Breast_Desmedt08_229genes_AURKA_Module
Species: Homo sapiens
Database: GeneSigDB
Description: Supplementary Table 1-AURKA Gene Module; Proliferation gene module; the module was populated by genes being significantly correlated to AURKA  a well-known proliferation-related gene  as determined by a cross-validation strategy in a meta-analytical framework 
Tissue: Breast
Study organism: Human
Platform: affy_U133Plus2
Source paper: PMID 18698033, tableS1-AURKA1

Genes (229):
BIRC5, ANG, GNG11, LAPTM4B, THYN1, PRIM1, TRIM24, SCNN1B, CKS1B, ARB2A, JMJD4, GCAT, CENPN, EXO1, GEM, SEMA5A, ERMAP, TACO1, INSIG1, FRY, LETM1, KIF2C, CDKN3, BORCS6, TTF2,
NUP155, FIRRM, RCE1, NEIL3, CDCA4, LRRC59, SLIT2, ARHGAP11A, HSD17B10, GLRX2, AHSA1, PIR, GTSE1, TUBG1, ADGRA2, EXOSC4, RP11-700P18.1, TLR3, FST, FMOD, STIL, ERCC6L, YBX2, GAS6, TPD52L1,
ZNF250, SNRPD3, DUSP6, TRIP13, EEF1B2P3, SOX17, U47924.19, RBMS3, SLC2A1, AZIN1, LAS1L, CDC20, MCM3, TOMM34, ADRM1, CENPA, STEAP1, TYMS, CSTF2, TSEN34, SUPV3L1, PLSCR4, MRGBP, RNASEH2A, TPX2,
ISOC2, U4, AQP1, FOS, H2AX, CCHCR1, TMEM177, HOXB6, TFPT, RPS6KB2, GINS2, RUVBL1, MRPL58, AUNIP, KIF4A, CENPU, CTDSP1, ZNF706, STRAP, SUV39H1, S100P, TGIF2, NCAPH, RUNX1T1, TTC38,
MT1P3, POLD1, STRA13, TIMM10, KIF20A, HMBOX1, RFC4, DKK2, CKAP5, SCAPER, DTYMK, WNT5A, YTHDF1, APLP1, SNX1, CDC6, HPRT1, VTCN1, DDX39A, HSF1, POLR2D, CAV1, KERA, ATAD5, SS18L1,
SLC26A3, RIPPLY3, WLS, PER1, GINS3, NEK2, ESD, GALC, BLM, CDH5, MAD2L1, ESRP1, PKMYT1, PELI2, MCM2, ARHGDIB, SFRP4, FADD, LHFPL6, RRS1, SNRPC, CDC7, FCER1A, CYBRD1, FOXM1,
COIL, DIRAS3, LACTB2, ITGBL1, VWA5A, BCKDHB, SF3B2, STARD13, LIMCH1, AK5, F3, GNG12, SNRK, TGFB3, LRRC17, C1RL, TMEM204, CACNA2D3, NUDT1, TIMELESS, LMNB2, SLC39A4, HNRNPA2B1, RPP38, LPAR6,
DLX2, SPARCL1, UBE2C, RRM2, DDX56, THOP1, CHCHD2, THBD, UCKL1, TGFBR3, SPAG5, JHY, ABCA6, ENOX1, CCNB2, OS9, AURKA, ZNF165, TK1, GGH, DHTKD1, MCM10, STMN1, EIF4A3, SPRY1,
NR2F2, FCGBP, TNS2, GNAZ, SHCBP1, KIZ, SORBS1, SPRY2, FRZB, IGF1, WDR45B, NDUFS1, COQ2, DST, CHMP1A, ZFHX4, PUF60, CCNB1, OLFML3, PLXDC1, TRPM2, CKS2, PIMREG, DOCK1, CNIH4,
FZD4, MYO9A, OGN, NKRF
